# pituitary hormone deficiency, combined, 2

Organism: Homo sapiens
Source: GenCC gene-disease validity submissions

Genes (1):
- PROP1 (PROP paired-like homeobox 1): strong (autosomal recessive, Ambry Genetics); strong (autosomal recessive, Labcorp Genetics (formerly Invitae)) PMID:9462723 PMID:9462743; definitive (autosomal recessive, Myriad Women's Health); definitive (autosomal recessive, G2P); 2 more

Identifier: MONDO:0009878
